# proton transmembrane transporter activity

Organism: Homo sapiens
Source: Harmonizome dataset GO Molecular Function Annotations 2023
Set type: molecular function
Association: gene-molecular function associations from curated gene annotations
Measurement: association by literature curation

Catalysis of the transfer of hydrogen ions from one side of a membrane to the other. (Gene Ontology, GO_0015078)

Genes (46):
ATP6V1B1, ATP6V1B2, ATP6V1F, COX15, COX4I1, COX4I2, COX5A, COX5B, COX6B1, COX7A1, COX7A2L, COX7B, COX7C, COX8A, CTNS, CYB5A, DMAC2L, MTCO2P12, NNT, NOX5, OTOP1, OTOP2, OTOP3, SLC11A1, SLC11A2,
SLC18A1, SLC18A2, SLC18A3, SLC18B1, SLC25A12, SLC25A13, SLC32A1, SLC33A1, SLC33A2, SLC46A1, SLC47A1, SLC47A2, SLC4A11, TMEM175, UCP2, UCP3, UQCR10, UQCRB, UQCRC1, UQCRH, UQCRHL

Link: http://amigo.geneontology.org/amigo/term/GO:0015078
